GO term: ADP phosphatase activity
Species: Drosophila melanogaster
Database: Gene Ontology annotations
Description: Catalysis of the reaction: ADP + H2O = AMP + phosphate + H+.
Identifier: GO:0043262
Synonyms: adenosine-diphosphatase activity
Parent terms: is a nucleoside diphosphate phosphatase activity
Aspect: molecular function
Evidence codes: IDA direct assay

Genes annotated directly (2):
- CG42249 (uncharacterized protein): enables, IDA PMID:21996016
- CG5276 (uncharacterized protein): enables, IDA PMID:21996016
